Organism: Sus scrofa
Source: Gene Ontology annotations
Aspect: biological process
Evidence codes: IEA electronic annotation

Genes annotated directly (2):
- TFAP2B (transcription factor AP-2 beta): involved in, IEA
- NIPBL (NIPBL cohesin loading factor): involved in, IEA

Further genes annotated to more specific terms (5):
CACNA1C OSR1 TBX5 VPS54 WNT7A

GO term: forelimb morphogenesis
The process in which the anatomical structures of the forelimb are generated and organized. The forelimbs are the front limbs of an animal, e.g. the arms of a human.
Identifier: GO:0035136
Parent terms: is a limb morphogenesis
Child terms with annotated genes: embryonic forelimb morphogenesis (5); post-embryonic forelimb morphogenesis (1)
